Organism: Homo sapiens
Source: TISSUES (Jensen lab), knowledge channel; confidence from 1 to 5
Aspect: BrendaTissueOBO

Genes annotated directly: confidence 4, UniProtKB-RC (4):
- DST (dystonin)
- YWHAE (tyrosine 3-monooxygenase/tryptophan 5-monooxygenase activation protein epsilon)
- PDC (phosducin)
- ASMT (acetylserotonin O-methyltransferase)

Term: epithalamus
The caudal part of the roof and the adjoining lateral walls of the third ventricle of the diencephalon, comprising the habenular nuclei and their commissure, pineal body, and commissure of the epithalamus.
Identifier: BTO:0000175
Parent terms: part of diencephalon
Child terms with annotated genes: pineal gland (4)
